intercalate nucleus
Mus musculus, Enrichr library Allen Brain Atlas

Set type: genes expressed above or below the brain average in a brain structure
Resource: http://www.brain-map.org/

Up-regulated or higher (301):
Rorb, Khdc4, Rnf180, Kprp, Gpx1, Nenf, Frmpd1, Abca9, Gpr62, Fgd5, Gemin6, Topbp1, Rilp, Lamp2, Adarb2, Rora, Zp3, Abhd12b, Pmch, Selenbp1, Camk1d, Slc22a15, Shd, Bmper, AIM1,
Tm7sf2, Kcns3, Rpl27, Sik3, Peg3, Rasl11a, Hacd4, Rab38, Ecel1, Lrrc38, Wnt3a, Plch1, Il27ra, Vav3, Pth1r, Lbh, Vangl1, Aspa, Reg4, Sebox, Timm8a1, Wdr5, Fam76b, Tbc1d22a, Vsig8,
Lancl3, Cldnd2, Trdmt1, Plekhg1, Gad1, Cdc6, Gpr12, Tpd52l1, Ptpn7, Chst8, Sh3kbp1, Glrx2, Dnajc18, Sema6a, Atxn1, Vamp5, Senp8, Zfp641, Pcdha1, Dpt, St6galnac1, Fign, Cetn1, Kcnip1, SLC35E2B,
Prdx5, Ero1b, Lsm12, Bach2, Cib2, Clcf1, Wfdc9, Gabrd, Ccdc60, Isl1, Enah, Iah1, Rab31, C6ORF15, Chrna4, Tafa4, Lrrtm1, Gpr82, Zfp804a, Ptpn3, Afap1, Tdrd3, Sema4d, Adra2a, Sdf2l1,
Abcc2, Tfap2e, Drd3, C1ORF174, S100a13, Nr2f1, Inpp5a, Slc32a1, Gss, Ppard, Oxnad1, Ppp4r4, Extl3, C6ORF201, Rasgrp4, St3gal4, Cbx4, Cdyl, Gjc1, Ptpn4, C3ar1, F2r, Terb1, Srgap1, Aqp1,
Wdr86, Lsm5, Cit, Sack1e, Coch, Prkcd, Cdk18, Arhgef40, Sh3d19, Kitl, Trpc3, Arl5c, Dnaaf19, Slc45a1, Pde7b, Tln2, Vmo1, TP63, Frmd8, Ramp3, Amotl1, Kcnh6, Rai14, Npas1, Rgs16,
Fhdc1, Fem1c, Stard9, Pinx1, Qrfpr, Tab3, Tnnt1, Ucn3, Atp11c, Csrp1, Alpi, Pax6, Nudt4, Adamts19, Hsd17b1, Slitrk6, Flnb, Tlr9, Ncaph, Htra4, Ankmy1, Fryl, Secisbp2l, Nat8b-ps, Tcf7l2,
Rab37, Socs6, Adcy10, Bpgm, Rabgap1l, Edn3, Fbxo48, Nkain2, Samd5, Ppp2r5d, Xylt2, Rmi1, Tspan2, Bicdl2, Sel1l3, Fam20c, Gdpd5, Zfhx3, Rab4a, Atrx, Lrtm2, Phlpp1, Cdc25c, Ccdc7a, Has2,
Hrh3, Wipi1, Scube2, C19ORF38, Txn1, Cdc42ep2, Cend1, LHFP, Clca2, Adarb1, Gzma, Esrrg, Prss41, Or10v1, Irag1, Cdh23, Rcn1, Ppp1r14a, Avpi1, Megf11, Ufsp1, Fras1, Phactr4, Prkch, Sptlc2,
Far2, Ybey, Leng1, Adgrf5, Plagl1, Iqck, Rnase9, Gpx3, Gdf11, Themis, Syt9, Sat1, Pcdhb3, Gbe1, Lef1, Spats1, Atg4a, Rfx4, Tiprl, Or1n2, KIAA0355, Nell1, Ubash3b, Stard6, Sst,
Usp44, Fabp1, Epn3, Iscu, Gpr101, C12ORF10, Coro2a, Rrad, Id4, Rrs1, Gad2, Them5, Coq10b, Gjb3, Ptf1a, Ppp2r5e, Hcrt, Wfdc5, Eml3, Opn3, Pnoc, Plekha7, Fads6, Myadml2, Eif2b3,
Pcdh9, Cnksr3, C4ORF26, Or6a2, Shisal1, Acsl3, Arhgap24, ZNF189, Irf6, Ddah1, Ogfrl1, Ergic2, Prss37, Tac2, Retreg1, Grk1, Fah, Th, Vash2, Xpa, Cox7a1, Clmn, Vegfa, Fgf9, Entrep1,
C11ORF94

Down-regulated or lower (300):
Gc, Cog4, Mmd2, Igfbp6, Itgbl1, Dpp3, Glyctk, Oxa1l, Tap2, Nfya, Ebf1, Klrb1, Rasa2, Ppil1, Junb, Kcnq4, Rnf144a, Mlf1, C12ORF42, Tnfrsf11b, Ncf4, B3gnt7, Slc25a24, B3gnt8, Ccdc83,
Hipk3, Tbc1d8b, Kdm2b, Nudcd2, Socs3, Eif3k, Cep72, Dao, Plk5, Gsc2, Sox5, Phip, Wfikkn1, Ube2g2, Pgghg, Nufip1, Atg12, Prelp, Gcnt2, C1galt1, Mmp11, Prpf40b, Coq4, Abhd5, Tubd1,
Rnf222, Onecut2, Wdhd1, Stk4, Rnf40, Map3k10, Cop1, Stx19, Lsm2, Garin5a, Lhx4, C18ORF54, Zfp367, Hoxb13, Lypd4, Nipa2, Pgc, Reep6, Zfp82, Bin3, Lad1, Terf2, Dpm2, Aox1, Itgb7,
Acat2, Zfp354a, Ccdc63, Nsmce1, Exoc5, Mcm6, Arhgap17, Atp6v0a4, Pik3c2a, Atf3, Dclre1c, Meox1, Fundc1, Trmt6, Timd4, Zdhhc13, Lmo1, Tmem221, Zfp652, Prr23a1, Upk1b, Barx2, Ephx1, Rhpn1, Tmprss12,
Sh2d7, Neurl1a, Mycbp, Dppa4, Scamp4, Rnf41, Brcc3, Sfrp1, Duoxa2, Trim10, Notch4, Fasl, Ddr2, Ccn4, Galc, Asb5, Rspo2, Col5a3, Cxcl10, Cript, Antxr1, Atm, Gfpt2, Lama3, Gpr18,
Tmco4, Il2rb, Slc38a12, Atp10b, Ing5, Pcdhgb1, Ift54, Lrrc69, Snx5, Btbd16, Pcbd2, Naf1, Dennd3, Tmtc3, C12ORF60, Tmem117, Usp25, Cnga4, Jam2, Rhbdf2, Tmem101, Tmem37, Pcdhac1, Spry1, Cog5,
Bcl10, Col5a1, Mpp4, Gdf9, Ano9, Hacd1, G6pc1, Cdkl4, Fscn3, Vps36, Timp1, Degs2, Chst15, Shq1, Catsper1, Pigf, Eif2ak1, Lep, Rfx3, Ctsk, Mrpl32, Elf3, Vps26b, Chmp2b, Ppp4r3b,
Ptrh2, Thap1, Prss12, C1ORF85, Smad3, Ppm1d, Aldh1l2, Ahsg, Xtbd1, Per3, Ca5b, Zdhhc21, Rigi, Cyp26a1, Zfp667, Rhbdd1, Kcnmb1, Krt32, Awat1, Psmd12, Cspp1, Ss18, Fastkd5, Tpbg, Fibcd1,
Utp3, Map4k1, Rpp21, Adamts12, Fxyd1, Blzf1, Tagln2, Tlr8, Mctp1, Slamf9, Ctdspl, Rabl3, Suox, Ift46, Tram2, Trmt11, Hps4, Pgr, Ccdc18, B3gat2, Pfkfb4, Srd5a1, Nlrp5, Slc9a5, ZNF780B,
C11ORF86, Fbxl18, Dcbld1, Slc2a2, Sell, Rabgap1, P3h1, Or10w1, Sh2d1a, Ercc6l, Gask1b, Etfb, Dnd1, Cep55, Shh, Fut4, Pex26, Mcm3, Phf7, Lysmd3, Cubn, Ptx4, Ckap2l, Snx11, Zg16,
Mbd4, Matcap1, Smurf2, Pkd1l2, Metap1, B3gnt2, Cxcr2, Wscd2, Glce, Ctsz, Padi1, Cflar, Rag2, Btk, Rnf213, Tspyl5, Taar2, Zbp1, Cnga2, Plcb3, Fdxacb1, C1QTNF9B, Layn, Pin1, Or6b1,
Marchf4, Stap2, Stag1, Crnkl1, Casp8, Ints8, Ccdc15, Lztfl1, Gtf2a2, C19ORF45, Rgs14, Tmem231, Col5a2, Itgb5, Rnps1, Peli2, Tbl1x, Nuf2, A1cf, Greb1l, Sprr1a, Ptpru, Nubp2, Ythdf2, Fetub
